HIV-1 M:B_ARV2/SF2: curated Gene Ontology annotations
Source: UniProt-GOA
Evidence codes: EXP inferred from experiment; IDA direct assay; IPI physical interaction; ISS sequence or structural similarity

activation of transmembrane receptor protein tyrosine kinase activity (biological process, GO:0007171)
- nef (Protein Nef): involved in, IDA PMID:9218412

clathrin-dependent endocytosis of virus by host cell (biological process, GO:0075512)
- env (Envelope glycoprotein gp160): involved in, ISS

endocytosis involved in viral entry into host cell (biological process, GO:0075509)
- nef: involved in, EXP PMID:21477083

fusion of virus membrane with host plasma membrane (biological process, GO:0019064)
- env: involved in, ISS

viral protein processing (biological process, GO:0019082)
- env: involved in, ISS

virion attachment to host cell (biological process, GO:0019062)
- env: involved in, ISS

protein binding (molecular function, GO:0005515)
- nef: enables, IPI with UniProtKB:P01730 PMID:11264384; enables, IPI with UniProtKB:Q14457 PMID:23364696; enables, IPI with UniProtKB:Q9UI12 PMID:9620685

host cell plasma membrane (cellular component, GO:0020002)
- gag (Gag polyprotein): located in, ISS
- env: located in, ISS

virion membrane (cellular component, GO:0055036)
- gag: located in, ISS
